co-receptor binding
Xenopus tropicalis, Gene Ontology annotations

Binding to a coreceptor. A coreceptor acts in cooperation with a primary receptor to transmit a signal within the cell.

Identifier: GO:0039706
Parent terms: is a protein binding
Aspect: molecular function
Evidence codes: IBA biological aspect of ancestor

Genes annotated directly: enables, IBA (4):
dkk1, dkk2, dkk3, dkkx
